Organism: Homo sapiens
Source: DGIdb

Targets (4):
- SMN1 (survival of motor neuron 1, telomeric): DTC
- SMN2 (survival of motor neuron 2, centromeric): DTC
- HSD17B10 (hydroxysteroid 17-beta dehydrogenase 10): DTC
- CYP3A4 (cytochrome P450 family 3 subfamily A member 4): DTC

Compound: 5,7-DIMETHOXYISOFLAVONE
